Organism: Homo sapiens
Source: Gene Ontology annotations
Aspect: biological process
Evidence codes: IBA biological aspect of ancestor; IDA direct assay; IEA electronic annotation; IGI genetic interaction; IMP mutant phenotype; ISS sequence or structural similarity; NAS non-traceable author statement; TAS traceable author statement

Genes annotated directly (76):
- GOLGA2 (golgin A2): involved in, IMP (causally upstream of negative regulation of autophagy; causally upstream of regulation of post-translational protein modification) PMID:22735382; ISS
- COG3 (component of oligomeric golgi complex 3): involved in, IDA PMID:11929878; IBA
- TRAPPC6A (trafficking protein particle complex subunit 6A): involved in, NAS PMID:27066478; IBA
- TRAPPC4 (trafficking protein particle complex subunit 4): involved in, NAS PMID:27066478; IMP PMID:31794024; IBA
- ACBD3 (acyl-CoA binding domain containing 3): involved in, IMP PMID:37044218; IBA
- RANGRF (RAN guanine nucleotide release factor): involved in, IMP PMID:23420830
- TRAPPC12 (trafficking protein particle complex subunit 12): involved in, IMP PMID:21525244; NAS PMID:27066478
- PEF1 (penta-EF-hand domain containing 1): involved in, IMP PMID:27716508
- TBC1D20 (TBC1 domain family member 20): involved in, IMP PMID:21680502; IBA
- MIA3 (MIA SH3 domain ER export factor 3): involved in, IMP PMID:27138255; IBA
- VAMP7 (vesicle associated membrane protein 7): involved in, ISS PMID:16495485
- TRAPPC3 (trafficking protein particle complex subunit 3): involved in, NAS PMID:27066478; IBA
- SAR1A (secretion associated Ras related GTPase 1A): involved in, IMP PMID:23433038; IDA PMID:32358066; IBA
- TRAPPC1 (trafficking protein particle complex subunit 1): involved in, NAS PMID:27066478; IBA
- SEC22B (SEC22 homolog B, vesicle trafficking protein): involved in, TAS PMID:9094723; IEA
- SEC16B (SEC16 homolog B, endoplasmic reticulum export factor): involved in, IMP PMID:21478858; TAS PMID:22355596; IBA
- TRAPPC10 (trafficking protein particle complex subunit 10): involved in, NAS PMID:27066478
- STEEP1 (STING1 ER exit protein 1): involved in, IDA (has input STING1) PMID:32690950; IBA
- ARF4 (ARF GTPase 4): involved in, TAS
- TMED2 (transmembrane p24 trafficking protein 2): involved in, TAS PMID:20427317; IBA
- SAR1B (secretion associated Ras related GTPase 1B): involved in, IMP PMID:23433038; IDA PMID:32358066; ISS (part of lipoprotein transport); IBA
- CD81 (CD81 molecule): involved in, IMP PMID:16449649
- TRAPPC2 (trafficking protein particle complex subunit 2): involved in, NAS PMID:10431248; NAS PMID:11805826; NAS PMID:27066478; IEA
- WHAMM (WASP homolog associated with actin, golgi membranes and microtubules): involved in, IDA PMID:18614018; IBA; IEA
- VTI1A (vesicle transport through interaction with t-SNAREs 1A): involved in, ISS
- TRAPPC6B (trafficking protein particle complex subunit 6B): involved in, NAS PMID:27066478; IBA
- PDCD6 (programmed cell death 6): involved in, IMP PMID:27716508; IMP PMID:27813252
- RAB1A (RAB1A, member RAS oncogene family): involved in, IMP PMID:17684057; IGI with RAB1B PMID:21680502; IMP PMID:21680502; IMP PMID:22939626; 1 more
- HYOU1 (hypoxia up-regulated 1): involved in, IDA (happens during cellular response to hypoxia) PMID:10837345
- SEC24A (SEC24 homolog A, COPII component): involved in, IMP PMID:20427317; IEA
- TRAPPC8 (trafficking protein particle complex subunit 8): involved in, NAS PMID:27066478
- LMAN1 (lectin, mannose binding 1): involved in, IDA PMID:10559958; NAS PMID:36490287; IBA
- PREB (prolactin regulatory element binding): involved in, IMP PMID:25202031; IDA PMID:32358066; ISS; IBA
- MIA2 (MIA SH3 domain ER export factor 2): involved in, IMP PMID:25202031; IMP PMID:27138255; IBA
- SEC22A (SEC22 homolog A, vesicle trafficking protein): involved in, TAS PMID:8621431; IEA; IBA
- TRAPPC9 (trafficking protein particle complex subunit 9): involved in, NAS PMID:27066478
- SEC16A (SEC16 homolog A, endoplasmic reticulum export factor): involved in, IMP PMID:17005010; IMP PMID:22355596; ISS; IBA; 1 more
- ERGIC2 (ERGIC and golgi 2): involved in, IDA PMID:31142615
- NRBP1 (nuclear receptor binding protein 1): involved in, IDA PMID:11956649
- SEC31A (SEC31 homolog A, COPII component): involved in, NAS PMID:10788476; IEA
- BET1 (Bet1 golgi vesicular membrane trafficking protein): involved in, IMP PMID:34779586; IBA
- VAPA (VAMP associated protein A): involved in, IMP PMID:18713837; IDA PMID:41856286
- TRAPPC5 (trafficking protein particle complex subunit 5): involved in, NAS PMID:27066478; IBA
- TFG (trafficking from ER to golgi regulator): involved in, IMP PMID:21478858; IMP PMID:27813252; IEA; IBA
- TRAPPC13 (trafficking protein particle complex subunit 13): involved in, NAS PMID:27066478
- GOPC (golgi associated PDZ and coiled-coil motif containing): involved in, NAS PMID:11707463
- STX17 (syntaxin 17): involved in, IMP PMID:21545355
- TMED10 (transmembrane p24 trafficking protein 10): involved in, TAS PMID:20427317; IBA
- YIF1B (Yip1 interacting factor homolog B, membrane trafficking protein): involved in, IMP PMID:33103737; IEA; ISS; IBA
- SURF4 (surfeit 4): involved in, ISS; IEA
- TRAPPC11 (trafficking protein particle complex subunit 11): involved in, IMP PMID:21525244; NAS PMID:27066478
- RAB1B (RAB1B, member RAS oncogene family): involved in, IGI with RAB1A PMID:21680502; IEA
- TRAPPC2B (trafficking protein particle complex subunit 2B): involved in, NAS PMID:27066478; IEA
- ANK1 (ankyrin 1): involved in, IDA PMID:18768923
- SEC24B (SEC24 homolog B, COPII component): involved in, IMP PMID:20427317; IEA
- GLTP (glycolipid transfer protein): involved in, IMP PMID:41856286
- SEC24D (SEC24 homolog D, COPII component): involved in, NAS PMID:10329445; IMP PMID:20427317; IEA
- LMAN2L (lectin, mannose binding 2 like): involved in, TAS PMID:12878160; IBA
- KLHL12 (kelch like family member 12): involved in, IDA PMID:22358839; IMP PMID:27716508
- SPAST (spastin): involved in, IMP PMID:19000169; IEA
- VAPB (VAMP associated protein B and C): involved in, IMP PMID:18713837
- ERGIC3 (ERGIC and golgi 3): involved in, IDA PMID:31142615
- YKT6 (YKT6 vesicular SNARE protein): involved in, IDA PMID:9211930
- USO1 (USO1 vesicle transport factor): involved in, ISS; IBA
- SEC22C (SEC22 homolog C, vesicle trafficking protein): involved in, TAS PMID:9501016; IEA; IBA
- GBF1 (golgi brefeldin A resistant guanine nucleotide exchange factor 1): involved in, TAS
- MCFD2 (multiple coagulation factor deficiency 2, ER cargo receptor complex subunit): involved in, NAS PMID:36490287
- CNIH4 (cornichon family member 4): involved in, IMP PMID:24405750; IBA
- GOLT1A (golgi transport 1A): involved in, IEA; ISS PMID:10406798
- SEC24C (SEC24 homolog C, COPII component): involved in, NAS PMID:10329445; IMP PMID:20427317; IDA PMID:41887218; IEA
- ZW10 (zw10 kinetochore protein): involved in, IMP PMID:15029241; IBA
- CUL3 (cullin 3): involved in, IDA PMID:22358839
- TRAPPC2L (trafficking protein particle complex subunit 2L): involved in, NAS PMID:27066478; IEA
- RAB43 (RAB43, member RAS oncogene family): involved in, IMP PMID:29069590
- MPPE1 (metallophosphoesterase 1): involved in, IEA; ISS
- RAB2A (RAB2A, member RAS oncogene family): involved in, TAS PMID:8910601

Genes annotated directly: involved in, IBA (24):
- A0A2R8YE69
- ARCN1 (archain 1 coat protein complex I subunit delta)
- COPB1 (coat protein complex I subunit beta 1)
- CTAGE1 (cutaneous T cell lymphoma-associated antigen 1)
- CTAGE15 (CTAGE family member 15)
- CTAGE4 (CTAGE family member 4)
- CTAGE6 (CTAGE family member 6)
- CTAGE8 (CTAGE family member 8)
- CTAGE9 (CTAGE family member 9)
- IER3IP1 (immediate early response 3 interacting protein 1)
- LMAN1L (lectin, mannose binding 1 like)
- LMAN2 (lectin, mannose binding 2)
- RABGGTA (Rab geranylgeranyltransferase subunit alpha)
- SCFD1 (sec1 family domain containing 1)
- STX5 (syntaxin 5)
- TMED1 (transmembrane p24 trafficking protein 1)
- TMED3 (transmembrane p24 trafficking protein 3)
- TMED4 (transmembrane p24 trafficking protein 4)
- TMED5 (transmembrane p24 trafficking protein 5)
- TMED6 (transmembrane p24 trafficking protein 6)
- TMED7 (transmembrane p24 trafficking protein 7)
- TMED9 (transmembrane p24 trafficking protein 9)
- TRAPPC3L (trafficking protein particle complex subunit 3L)
- TRIP11 (thyroid hormone receptor interactor 11)

Genes annotated directly: involved in, IEA; IBA (5):
TEX261, YIF1A, YIPF4, YIPF5, YIPF7

Genes annotated directly: involved in, IEA (13):
- COPA (coat protein complex I subunit alpha)
- CREB3L2 (cAMP responsive element binding protein 3 like 2)
- ERP29 (endoplasmic reticulum protein 29)
- GOLT1B (golgi transport 1B)
- GOSR1 (golgi SNAP receptor complex member 1)
- RAB1C (RAB1C, member RAS oncogene family (pseudogene))
- SEC13 (SEC13 homolog, nuclear pore and COPII component)
- SEC23A (SEC23 homolog A, COPII component)
- SEC23B (SEC23 homolog B, COPII component)
- SEC23IP (SEC23 interacting protein)
- SEC31B (SEC31 homolog B, COPII component)
- VCP (valosin containing protein)
- YIPF6 (Yip1 domain family member 6)

Shown not to apply (6):
- ATL3 (atlastin GTPase 3): involved in, IMP PMID:18270207
- ATL2 (atlastin GTPase 2): involved in, IMP PMID:18270207
- RAB2A : involved in, IMP PMID:17684057
- GOSR2 (golgi SNAP receptor complex member 2): involved in, IDA PMID:9349823
- RAB29 (RAB29, member RAS oncogene family): involved in, IMP PMID:24788816
- USE1 (unconventional SNARE in the ER 1): involved in, ISS PMID:16354670

Complexes and other annotated entities (6):
- ERGIC2 (ERGIC and golgi 2): involved in, IDA PMID:31142615
- LMAN1-MCFD2 cargo receptor complex: involved in, NAS PMID:36490287
- TRAPP II complex, TRAPPC2 variant: involved in, NAS PMID:27066478
- TRAPP II complex, TRAPPC2B variant: involved in, NAS PMID:27066478
- TRAPP III complex, TRAPPC2 variant: involved in, NAS PMID:27066478
- TRAPP III complex, TRAPPC2B variant: involved in, NAS PMID:27066478

Further genes annotated to more specific terms (6):
CIDEB, CSNK1D, LRRK2, MAPK15, PPP6C, SCAP

GO term: endoplasmic reticulum to Golgi vesicle-mediated transport
The directed movement of substances from the endoplasmic reticulum (ER) to the Golgi, mediated by COP II vesicles. Small COP II coated vesicles form from the ER and then fuse directly with the cis-Golgi. Larger structures are transported along microtubules to the cis-Golgi.
Identifier: GO:0006888
Synonyms: anterograde (ER to Golgi) transport; anterograde transport, endoplasmic reticulum to Golgi; anterograde transport, ER to Golgi; anterograde vesicle-mediated transport, endoplasmic reticulum to Golgi; anterograde vesicle-mediated transport, ER to Golgi; endoplasmic reticulum to Golgi transport
Parent terms: is a intracellular transport; is a Golgi vesicle transport
Child terms with annotated genes: COPII-coated vesicle budding (44)
